# dopamine beta-hydroxylase deficiency

Organism: Homo sapiens
Source: Rat Genome Database disease ontology annotations
Evidence codes: EXP inferred from experiment; IAGP association of genotype and phenotype; ISS sequence or structural similarity

An inherited metabolic disorder characterized by decreased beta-hydroxylation of dopamine in nerves resulting in impaired autonomic noradrenergic neurotransmission and clinical features including severely decreased norepinephrine levels, orthostatic hypotension, ptosis, nasal stuffiness, and delayed eye opening that has material basis in autosomal recessive inheritance of homozygous or compound heterozygous mutation in the dopamine beta-hydroxylase gene (DBH) on chromosome 9q34.

Genes annotated directly (2):
- DBH (dopamine beta-hydroxylase): EXP from CTD; IAGP from ClinVar; IAGP from OMIM; 8 more
- HSPA5 (heat shock protein family A (Hsp70) member 5): IAGP PMID:21209083

Identifier: DOID:0090145
Synonyms: congenital dopamine beta hydroxylase deficiency; dopamine b-hydroxylase; noradrenaline deficiency; norepinephrine deficiency; orthostatic hypotension 1; ORTHYP1
Parent terms: is a inherited metabolic disorder; is a Orthostatic Hypotension
